RP11-429B14.1
Homo sapiens, miEAA, NPInter mature

microRNAs (12):
hsa-miR-130a-3p, hsa-miR-433-3p, hsa-miR-3666, hsa-miR-130b-3p, hsa-miR-212-5p, hsa-miR-301a-3p, hsa-miR-497-3p, hsa-miR-16-1-3p, hsa-miR-4295, hsa-miR-454-3p, hsa-miR-15b-5p, hsa-miR-301b-3p
